Organism: Homo sapiens
Source: ChEA3 tissue library, other lower GI
Content: genes co-expressed with the factor in samples of this tissue

Co-expressed genes (300):
GPALPP1, CRYZL1, SENP7, THAP5, FRA10AC1, ARID4B, KIF3A, ZNF793, IFT74, PRP4K, FCF1, CEP41, ZNF506, LRRC57, ZNF100, ZNF432, PREPL, ZNF439, NPHP1, CDKL3, LYRM7, CEP126, IRAK1BP1, THAP6, SEC62,
FBXO22, FAM161A, RBBP6, ZNF626, SREK1, TAF1B, PPIG, TSLIG2, DNAL1, UTP23, ZNF844, CEP290, GPATCH2, NAA16, DDX46, U2SURP, ARID4A, TAF1D, ZNF430, NEMF, LRRC49, ZBTB8A, RP11-154D6.2, FAM9C, ZNF431,
SLX4IP, RP11-722G7.1, CEP162, RSBN1L, SCLT1, FAM76A, ZNF726, MTA3, RBM25, EXOC1, TMEM67, CSPP1, ZNF681, IFT81, KCNJ6, ZNF114, PRIMPOL, POLK, DRC8, PIGM, SLC16A12, ZFP30, ZNF268, RPGR, SANBR,
DRC9, RBMX, AKAP5, GPR83, CBX3, ZNF257, SLTM, TRIM13, CCDC39, YTHDC1, IFT88, ZC2HC1A, QRSL1, ZNF527, HNRNPDL, MIGA1, BCAP29, SEPTIN14, ICA1L, ZCCHC10, TDG, NKAPD1, PUM3, CEBPZOS, SKIDA1,
DBF4, HMGB1, CHURC1, BLM, ZNF426, ZNF738, SPEF2, CETN3, SRSF11, RSF1, SNHG33, THUMPD2, AC066615.1, LLPH, KRR1, METTL14, TMEM161B, PCDHB9, CTD-2245F17.3, CCDC73, ANKRD49, ZNF616, SAMD15, SAG, QTMAN,
TERF1, SMIM14, CCDC18, SNRNP48, SREK1IP1, RSBN1, ST8SIA5, DENND2C, DPH6, ZNF595, PIH1D2, CDC37L1, FAM185A, RNF170, ZNF347, ZNF713, ZNF397, RP11-290L1.4, C3orf62, WBP2NL, ZNF682, RBM43, ZNF708, SEC14L6, IQCK,
ZNF99, EXOSC3, ODF2L, EXTL2, IMMP1L, GSTCD, ZNF440, ABRAXAS1, DNAAF11, CCAR1, DHX29, SCAI, CCDC43, AASDH, MTBP, ANKRD26, CCDC122, SPESP1, FIP1L1, MAP9, CYP20A1, ZNF486, NOP58, RNF115, GTPBP8,
C5orf24, ZNF555, RSRC2, ARGLU1, RRP15, RP11-255H23.2, GABPB2, CEP57L1, SMC5, CEBPZ, NAA15, AP4S1, IRAK4, ATG14, LIMS1, RASSF9, CENPQ, ZBED8L, UTP15, ZNF674, TSTD2, ZNF138, ARSK, LCA5, LUC7L3,
CEP295, ATAD5, FAM221A, ZFP14, PPIAL4G, TMEM192, CARF, UEVLD, ZBTB25, GJC1, FRRS1, HTN3, RPF2, BBS7, CWC22, EXOSC8, MINDY2, IFT56, CFAP91, RPP14, PRPF38B, ZNF737, UPF3B, EEF1E1, ZFP82,
MRE11, PRKAA2, TSGA10, COIL, CEP83, MED28, ZNF492, SRSF12, MREG, CDKL1, RDX, UFL1, ZNF790, ZNF658B, COA7, UBE2N, ARL14EP, MT-ND4L, TBC1D19, ZNF419, THOC2, RBMXL1, LRRC34, AC026348.1, ZNF791,
DNAJC24, LARP7, RNASEH2B, GIN1, TATDN3, SPTY2D1, SMN2, ZC3H13, ERICH3, DCDC2, ATG12, GTPBP10, GLRA3, FZD3, RSPH3, ZNF136, TLCD5, CCT6A3P, HOOK3, GLB1L3, C12orf76, CEP19, SCAF11, ST7L, DNAI4,
CEP97, THAP2, CTD-2192J16.17, PABPC5, TMEM232, PACRGL, RFTN2, BDP1, SWT1, MITD1, CCDC191, ZNF253, OTUD6B, IFT25, KLB, TMEM68, ZNHIT6, ARL13B, EFCAB11, SAYSD1, CTB-159G17.4, ZNF568, SIKE1, LIPT1, ANKRD12

Transcription factor: ZNF677 (zinc finger protein 677)
